ANKDD1A (Homo sapiens): relations recorded in curated interaction databases

ANKDD1A interacts with HIF1AN (IntAct/BioGRID) [PMID 26186194, 28514442, 33961781]; HSPA1A (BioGRID) [PMID 33961781]; HSPA1B (BioGRID) [PMID 33961781]; HSPA7 (BioGRID) [PMID 33961781]; P3H3 (BioGRID) [PMID 33961781]; RPGRIP1L (IntAct/BioGRID) [PMID 26638075]; TTN (BioGRID) [PMID 33961781]; ZNF597 (BioGRID) [PMID 33961781].